Organism: Mus musculus
Source: Mouse Genome Informatics, Mammalian Phenotype annotations of single-gene genotypes

Genes whose perturbation gives this phenotype (2):
- Sema3d (sema domain, immunoglobulin domain (Ig), short basic domain, secreted, (semaphorin) 3D): Sema3d<tm1.1Joe>/Sema3d<tm1.1Joe> PMID:23685842
- Ptger4 (prostaglandin E receptor 4 (subtype EP4)): Ptger4<tm1Bhk>/Ptger4<tm1Bhk> PMID:9363893

Phenotype: left-to-right shunt
a left-to-right shunt allows the oxygenated, pulmonary venous blood to return directly to the lungs rather than being pumped to the body thereby reducing the cardiac output by the amount of the shunted volume; as a result, tissue oxygen delivery is reduced
Identifier: MP:0031129
Synonyms: L-R shunt; left-to-right shunting
Parent terms: is a cardiovascular shunt
